Transcription factor: ZNF66 (zinc finger protein 66)
Species: Homo sapiens
Database: ChEA3 tissue library, lymphatic
Content: genes co-expressed with the factor in samples of this tissue

Co-expressed genes (300):
ZNF726, POU5F2, ATP9B, TMEM78, ZNF660, NCOA3, ZNF527, SLC60A2, PPP5D1P, ZNF493, ATF7IP, ORC4, SNTN, PDE6A, C2CD3, ZKSCAN3, TSSC2, CRYBB2P1, CENPC, ODCP, RP4-814D15.1, ANKRD44, TMEM182, ZNF826P, WDPCP,
SHPRH, TTC34, ZNF233, OLA1P3, CYSLTR1, HTN3, ZNF506, VWA5B1, PPIAL4G, FNDC9, C4orf36, RP11-44D5.1, TUT4, RP11-16E23.4, DDX50P1, MTND1P10, ZNF674, RP11-307A17.2, L2HGDH, CCDC141, IARS2P1, XKR9, MINAR2, SLC28A2, CDH8,
CACNG8, OR7E94P, AC016712.1, SLC24A2, ZNF737, LRRC37A4P, ZNF141, ZNF100, RAD51B, CTC-281F24.3, RP11-624J6.2, AFF3, BLOC1S6, SP100, PABPC1P11, GADL1, ALG11, NOS1, MAB21L3, RP11-454F8.2, ZNF585A, MS4A10, MBD5, USF3, ZNF708,
FAM221A, GS1-124K5.2, C2orf81, METTL21A, CTD-2542C24.2, VPS13B, VTI1A, SLC3A1, ARL17B, HNRNPA1P54, ZNF407, PRLHR, ZNF793, METTL22, PATE4, TNRC6B, AL354828.2, RP11-444E17.6, KDM4C, TAMM41, RHD, CYB5R5, GPALPP1, RP1-34L19.1, PCDHA9,
LINC02898, ZNF814, SHISA9, ZNF568, AC109486.1, MYLK3, ADAMTSL3, NPIPB9, GPR52, ZNF430, MPV17L, SMG1, RP11-767N6.2, RPS6P20, ZNF268, YWHAQP5, ACBD7, FOXL2NB, SPDYE10, GYG2P1, SPDYE3, AC092881.1, TYW5, PLA2G4D, ZNF626,
LRRTM4, ATAD2B, UTY, UQCRHL, KLC3, RP11-231P20.2, PCDHA4, CDKL5, MEIOC, CYP4F8, ZDHHC4P1, EFCAB5, RP11-474L11.5, LRRC19, ZNF91, ANKRD12, ZNF26, CTD-2179L22.1, ZNF226, WDR93, ESCO1, KCNV1, MYCBP2, CFAP97D1, MORC4,
KIAA2012, RP11-346I3.2, RAX2, DCLRE1C, SLC6A20, ZNF790, RP11-157K17.5, RP11-1264N5.1, PRORY, RP11-182I10.2, CCDC90B, ZNF333, RP5-1000K24.2, AC008565.1, REXO1L1P, SLC35E3, AC005281.1, CCDC144A, KAT7, PRMT1P1, ITSN2, SCAF11, INPP5B, CA6, SPICE1,
RP11-12J10.3, DISP2, GVINP1, TRIM72, RPAP2, ZNF236, HCAR1, KMT2C, SPINK9, SAG, MORN1, YAF2, DDHD1, ZNF234, JMJD1C, TBC1D8B, PDE12, AC017035.2, ZNF121, TTN, C15orf40, ACTR3C, PHC3, EMSY, ZNF490,
HLA-V, FRRS1L, HECTD4, NPAP1, AC074367.1, NANOG, ASH1L, RAD17P2, REV3L, CATSPER2P1, RP11-10O17.1, SLC22A20P, ZNF573, ZNF253, SLCO1A2, LRRC18, RP11-123C21.2, ZNF484, RP11-111M22.2, ZNF321P, HINFP, ZNF33A, KRTAP9-6, CYB5R4, ZNF701,
ZNF714, TBCK, FP325331.1, KRABD5, NSUN4, MIS18BP1, CHD2, RP11-294O2.1, RP5-1049G16.4, AMER3, POM121L7P, NDE1P2, CEP135, SPATA17, PRR19, ZNF619, ZNF782, PPIP5K2, COA1, HNRNPA1P49, SHISAL2A, MSANTD1, TMEM154, ZNF808, EXOG,
RP11-1023L17.2, ZNF800, CEP43, POU5F1B, SPMIP5, GALR1, ATF7IP2, RP11-34E5.4, CEACAM22P, MRPS17P1, AL365202.1, AC022182.2, SLC4A5, RP11-102M11.1, MIPOL1, WDFY2, AKAP9, FRK, PCDHGA8, AC008072.1, ZNF43, LINC02210, RESF1, CTB-133G6.1, WDR17,
ELOCP31, KCNN1, MED17, RP11-144C15.2, ZNF791, AC012513.4, SPG11, RP11-805L22.2, RP11-503N18.5, RP1-315G1.1, NCOR1, CCDC158, GPR83, CTD-2521M24.4, SP110, EPPIN, LDHAL6CP, CNTRL, RP11-586D19.1, PSMD10P2, XKR6, SMAD2, ARID1B, PHB1P19, TMEM52B
